Gene set: Ablepharon-Macrostomia Syndrome
Species: Homo sapiens
Database: Harmonizome dataset DisGeNET Gene-Disease Associations
Link: https://www.disgenet.org/browser/0/1/0/C1860224
Set type: disease
Association: gene-disease associations curated from genetic association studies
Measurement: genetic association by data aggregation from genome-wide association and other genetic association studies

Genes (36):
ACE ADRB2 AGT BDKRB1 BDKRB2 CCL8 EGLN1 EPAS1 EPO ERCC2 FAM149A FOXO4 GABPA GNB3 GTF2H5 HIF1A HIF1AN HP HSPA4 IL10 IL6 KNG1 MBP MDM2 NAA10
NFE2L2 NOS3 PPP1R8 RACK1 SAT1 SETD2 SPP1 TNF TRIM23 TWIST2 VEGFA
